Organism: Homo sapiens
Source: Harmonizome dataset HMDB Metabolites of Enzymes
Set type: metabolite
Association: protein-metabolite associations by manual literature curation
Measurement: association by literature curation

Genes (34):
- APOA1 (apolipoprotein A1)
- APOA4 (apolipoprotein A4)
- APOA5 (apolipoprotein A5)
- APOB (apolipoprotein B)
- APOC3 (apolipoprotein C3)
- APOE (apolipoprotein E)
- CD36 (CD36 molecule (CD36 blood group))
- CEL (carboxyl ester lipase)
- CES1 (carboxylesterase 1)
- CETP (cholesteryl ester transfer protein)
- CPT1A (carnitine palmitoyltransferase 1A)
- CPT1B (carnitine palmitoyltransferase 1B)
- CPT2 (carnitine palmitoyltransferase 2)
- DGAT1 (diacylglycerol O-acyltransferase 1)
- DGAT2 (diacylglycerol O-acyltransferase 2)
- LIPA (lipase A, lysosomal acid type)
- LIPC (lipase C, hepatic type)
- LIPE (lipase E, hormone sensitive type)
- LIPF (lipase F, gastric type)
- LIPG (lipase G, endothelial type)
- LPL (lipoprotein lipase)
- MGLL (monoglyceride lipase)
- MOGAT1 (monoacylglycerol O-acyltransferase 1)
- MOGAT2 (monoacylglycerol O-acyltransferase 2)
- MOGAT3 (monoacylglycerol O-acyltransferase 3)
- MTTP (microsomal triglyceride transfer protein)
- P4HB (prolyl 4-hydroxylase subunit beta)
- PLB1 (phospholipase B1)
- PNLIP (pancreatic lipase)
- PNLIPRP1 (pancreatic lipase related protein 1)
- PNLIPRP2 (pancreatic lipase related protein 2 (gene/pseudogene))
- PNPLA3 (patatin like domain 3, 1-acylglycerol-3-phosphate O-acyltransferase)
- PNPLA4 (patatin like domain 4, phospholipase and triacylglycerol lipase)
- SLC27A1 (solute carrier family 27 member 1)

Gene list: TG(20:1(11Z)/22:5(7Z,10Z,13Z,16Z,19Z)/20:5(5Z,8Z,11Z,14Z,17Z))
Link: http://www.hmdb.ca/metabolites/HMDB50828
